Organism: Homo sapiens
Source: miEAA, miRTarBase mature

microRNAs (91):
- hsa-let-7b-5p
- hsa-let-7c-5p
- hsa-miR-1250-3p
- hsa-miR-1470
- hsa-miR-153-5p
- hsa-miR-186-5p
- hsa-miR-1908-5p
- hsa-miR-19a-3p
- hsa-miR-19b-3p
- hsa-miR-2053
- hsa-miR-21-5p
- hsa-miR-2115-3p
- hsa-miR-218-5p
- hsa-miR-223-3p
- hsa-miR-2276-5p
- hsa-miR-30a-5p
- hsa-miR-3163
- hsa-miR-3180
- hsa-miR-3180-3p
- hsa-miR-3196
- hsa-miR-335-5p
- hsa-miR-342-5p
- hsa-miR-3614-3p
- hsa-miR-3675-5p
- hsa-miR-377-5p
- hsa-miR-421
- hsa-miR-4282
- hsa-miR-4446-5p
- hsa-miR-4469
- hsa-miR-4649-5p
- hsa-miR-4651
- hsa-miR-4664-5p
- hsa-miR-4667-3p
- hsa-miR-4755-5p
- hsa-miR-4787-5p
- hsa-miR-489-5p
- hsa-miR-494-3p
- hsa-miR-5006-3p
- hsa-miR-5089-3p
- hsa-miR-518a-5p
- hsa-miR-5193
- hsa-miR-5196-3p
- hsa-miR-527
- hsa-miR-548ac
- hsa-miR-548ae-3p
- hsa-miR-548ah-3p
- hsa-miR-548aj-3p
- hsa-miR-548am-3p
- hsa-miR-548aq-3p
- hsa-miR-548az-5p
- hsa-miR-548bb-3p
- hsa-miR-548d-3p
- hsa-miR-548h-3p
- hsa-miR-548j-3p
- hsa-miR-548n
- hsa-miR-548t-5p
- hsa-miR-548x-3p
- hsa-miR-548z
- hsa-miR-590-3p
- hsa-miR-595
- hsa-miR-608
- hsa-miR-6083
- hsa-miR-6086
- hsa-miR-627-3p
- hsa-miR-642a-5p
- hsa-miR-6507-5p
- hsa-miR-6513-3p
- hsa-miR-655-5p
- hsa-miR-663a
- hsa-miR-6729-5p
- hsa-miR-6737-5p
- hsa-miR-6742-5p
- hsa-miR-6747-5p
- hsa-miR-6749-3p
- hsa-miR-6752-5p
- hsa-miR-6756-5p
- hsa-miR-6766-5p
- hsa-miR-6787-5p
- hsa-miR-6801-5p
- hsa-miR-6812-5p
- hsa-miR-6816-5p
- hsa-miR-6819-5p
- hsa-miR-6842-5p
- hsa-miR-6845-3p
- hsa-miR-6882-5p
- hsa-miR-6892-3p
- hsa-miR-7-1-3p
- hsa-miR-7-2-3p
- hsa-miR-7110-5p
- hsa-miR-7849-3p
- hsa-miR-92a-2-5p

microRNA set: RHOB
